Organism: Arabidopsis thaliana
Source: Gene Ontology annotations
Aspect: molecular function
Evidence codes: EXP inferred from experiment; IEA electronic annotation; IMP mutant phenotype

Genes annotated directly (3):
- PAO1: enables, EXP PMID:16778015; IEA
- PAO3: enables, EXP PMID:18583528; IEA
- PAO5: enables, EXP PMID:24550437; IMP PMID:24906355; IEA

GO term: thermospermine oxidase activity
Catalysis of the reaction: S-methyl-5'-thioadenosine + thermospermine + H+ = S-adenosyl 3-(methylthio)propylamine + spermidine.
Identifier: GO:1990534
Parent terms: is a polyamine oxidase activity
